Set: Abnormal Brain Interneuron Morphology MP:0004101
Species: Mus musculus
Database: Enrichr library MGI Mammalian Phenotype Level 4 2024
Set type: genes associated with a phenotype
Resource: http://www.informatics.jax.org/

Genes (35):
Arx Bdnf Bex3 Brinp1 Cadps2 CHRFAM7A Cntnap2 Dcx Dgcr8 Elp2 Gad1 Gatad2b Gsx2 Il6 Iqsec2 Klk8 Lamp5 Lhx6 Lrpap1 Lrrk2 Mycbp2 Olig1 Pdyn Phox2b Plaur
Ppm1h Robo2 Rora Satb1 Slc12a5 Slitrk4 Tardbp Tbr1 Tubb2b Zfp365
